phenotypic switching
Candida albicans SC5314, Gene Ontology annotations

A reversible switch of a cell from one cell type or form to another, at a frequency above the expected frequency for somatic mutations. Phenotypic switching involves changes in cell morphology and altered gene expression patterns. For example, Candida albicans switches from white cells to opaque cells for sexual mating. Phenotypic switching also occurs in multicellular organisms; smooth muscle cells (SMCs) exhibit phenotypic transitions to allow rapid adaption to fluctuating environmental cues.

Identifier: GO:0036166
Parent terms: is a cellular process
Child terms with annotated genes: establishment or maintenance of cell type involved in phenotypic switching (1)
Aspect: biological process
Evidence codes: IDA direct assay; IGI genetic interaction; IMP mutant phenotype

Genes annotated directly (52):
- KAR3 (Kar3p): acts upstream of or within, IMP PMID:19458191
- HST2 (histone deacetylase): acts upstream of or within, IMP PMID:19555456
- CPH1 (homeodomain family transcription factor): acts upstream of or within, IMP PMID:38887798
- CYR1 (adenylate cyclase): acts upstream of or within, IMP PMID:19200725
- RAS1 (Ras family GTPase): acts upstream of or within, IMP PMID:19200725; IMP PMID:1900241; IMP PMID:20300604
- SFU1 (Sfu1p): acts upstream of or within, IGI PMID:40779608
- HAT1 (histone acetyltransferase catalytic subunit): acts upstream of or within, IMP PMID:23075292
- HAP2 (Hap2p): acts upstream of or within, IGI PMID:40779608
- NCE103 (carbonate dehydratase): acts upstream of or within, IMP PMID:19200725
- PEP12 (SNAP receptor): acts upstream of or within, IMP PMID:40083411
- WH11 (Wh11p): acts upstream of or within, IMP PMID:22408227
- HBR1 (nucleoside-triphosphatase): acts upstream of or within, IMP PMID:15189997
- RTT109 (H3 histone acetyltransferase): acts upstream of or within, IMP PMID:21749487
- CAALFM_C205770WA (uncharacterized protein): acts upstream of or within, IGI PMID:40779608
- TUP1 (chromatin-silencing transcriptional regulator): acts upstream of or within, IMP PMID:12455984; IGI PMID:40779608
- GAL4 (galactose-responsive transcription factor): acts upstream of or within, IGI PMID:40779608
- MTLA1 (Mtla1p): acts upstream of or within, IMP PMID:14622594; IMP PMID:16087738
- PHO15 (4-nitrophenylphosphatase): acts upstream of or within, IMP PMID:19555456
- NDT80 (transcription factor): acts upstream of or within, IGI PMID:40779608
- WOR4 (Wor4p): acts upstream of or within, IGI PMID:40779608
- PEP7 (Pep7p): acts upstream of or within, IMP PMID:40083411
- RAD51 (recombinase): acts upstream of or within, IMP PMID:19458191
- VPS21 (Rab family GTPase): acts upstream of or within, IMP PMID:40083411
- CZF1 (Zn(II)2Cys6 transcription factor CZRF1): acts upstream of or within, IMP PMID:18551173; IMP PMID:17880264; IMP PMID:19200725; IMP PMID:9593148; 1 more
- EFG1 (KilA-N domain-containing central transcriptional regulator EFG1): acts upstream of or within, IMP PMID:17880264; IMP PMID:10456912; IMP PMID:10692363; IGI PMID:40779608; 1 more
- OFI1 (Ofi1p): acts upstream of or within, IDA PMID:38167837
- HST1 (histone deacetylase): acts upstream of or within, IMP PMID:19555456
- GZF3 (Gzf3p): acts upstream of or within, IGI PMID:40779608
- EFH1 (KilA-N domain-containing transcriptional regulator EFH1): acts upstream of or within, IMP PMID:15218092
- RPD3 (Rpd3p): acts upstream of or within, IMP PMID:11443097
- PHO23 (Pho23p): acts upstream of or within, IMP PMID:17880264
- VPS3: acts upstream of or within, IMP PMID:40083411
- CUP9 (transcription factor CUP9): acts upstream of or within, IGI PMID:40779608
- VPS9: acts upstream of or within, IMP PMID:40083411
- MYO5 (myosin 5): acts upstream of or within, IMP PMID:22408227
- RAD52 (recombinase): acts upstream of or within, IMP PMID:19458191
- WOR3 (Wor3p): acts upstream of or within, IMP PMID:23610392; IGI PMID:40779608
- NAT4 (Nat4p): acts upstream of or within, IMP PMID:19555456
- SET1 (histone methyltransferase): acts upstream of or within, IMP PMID:19555456
- NGS1 (Ngs1p): acts upstream of or within, IMP PMID:38887798
- SET3 (histone-binding protein): acts upstream of or within, IMP PMID:19555456
- RPD31 (histone deacetylase): acts upstream of or within, IMP PMID:19555456
- SSN6 (transcription regulator): acts upstream of or within, IGI PMID:40779608
- UBI4 (ubiquitin): acts upstream of or within, IMP PMID:12742065
- MTLALPHA2: acts upstream of or within, IMP PMID:14622594
- WOR1 (transcription factor WOR1): acts upstream of or within, IMP PMID:16905649; IMP PMID:17880264; IMP PMID:19200725; IMP PMID:16950924
- RBF1 (Rbf1p): acts upstream of or within, IGI PMID:40779608
- WOR2 (Zn(II)2Cys6 transcription factor WOR2): acts upstream of or within, IMP PMID:17880264; IGI PMID:40779608
- FLO8 (Flo8p): acts upstream of or within, IGI PMID:40779608
- SIR2 (Sir2p): acts upstream of or within, IMP PMID:38446018
- HOS2 (histone deacetylase): acts upstream of or within, IMP PMID:19555456
- HDA1 (histone deacetylase): acts upstream of or within, IMP PMID:19555456; IMP PMID:11404352
